Organism: Homo sapiens
Source: GeneSigDB
Tissue: Lung not cancer
Study organism: Human
Platform: Affymetrix human genome U133 (HG-U133A and HG-133B)
Source paper: PMID 17115125, SuppTable21

Genes (125):
ABCC3, ABHD2, ADGRF1, ADH7, AKR1B10, AKR1C1, AKR1C2, AKR1C3, ALDH3A1, ALDH7A1, ANGPT1, APOL2, AZI2, BDNF, BMPER, CABYR, CAT, CBR1, CBR3, CCL20, CCNA1, CDKN1C, CKB, CLDN10, CNGB1,
CNN3, CNOT2, CPSF6, CRISP3, CSGALNACT1, CX3CL1, CXCL3, CXCL8, CYP1A1, CYP1B1, CYP4F11, CYP4F3, CYRIA, DNAH3, DNAJB12, DRD1, DTNA, DUSP5, ENTPD5, FEZ2, FGFR2, FMOD, FTH1, G0S2, GAD1,
GADD45B, GPX2, GRIK2, GRP, HGD, HTATIP2, IDS, IFNAR2, IL33, KIZ, KRAS, LHX6, LTF, LY6D, MALT1, ME1, MGP, MMP7, MOG, MSMB, MUC5AC, MYC, NKTR, NME7, NQO1,
OSGIN1, PBX1, PCSK6, PIK3CB, PIR, PLG, PLK2, POLRMT, PRMT2, PURG, RABGAP1L, RBMY2DP, RHOD, RP1-179E13.1, RPL31, SAA1, SEC14L3, SECISBP2L, SERPINB4, SLC18A2, SLC25A36, SLC29A1, SLC35E2A, SLC7A11, SLC9A1,
SNORA21, SNX29P2, SOCS2, SORBS1, SOSTDC1, SPAG4, SPDEF, SRD5A1, SRPX2, SRSF11, STATH, SUB1, SUN1, TALDO1, TCF4, TKT, TMEM47, TOP2A, TOX, TXNRD1, UBTF, UCHL1, UGT1A1, VGLL1, ZNF423

Signature: Lung_not_cancer_Harvey06_152genes
SuppTable 2: Genes differentially expressed in the small airway epithelium of 6 healthy smokers vs 5 healthy non-smokers
